GO term: dTMP salvage
Species: Xenopus tropicalis
Database: Gene Ontology annotations
Description: Any process which produces dTMP, deoxyribosylthymine monophosphate (2'-deoxyribosylthymine 5'-phosphate) without de novo synthesis.
Identifier: GO:0036198
Parent terms: is a dTMP biosynthetic process; is a pyrimidine deoxyribonucleotide salvage
Aspect: biological process
Evidence codes: IBA biological aspect of ancestor

Genes annotated directly (1):
- tk1 (thymidine kinase 1): involved in, IBA
